Organism: Canis lupus familiaris
Source: Gene Ontology annotations
Aspect: cellular component
Evidence codes: IBA biological aspect of ancestor; IEA electronic annotation

Genes annotated directly (4):
- ADCY10 (adenylate cyclase 10): colocalizes with, IEA
- CCDC40 (coiled-coil domain 40 molecular ruler complex subunit): is active in, IEA
- OFD1 (OFD1 centriole and centriolar satellite protein): is active in, IBA
- WDR54 (WD repeat domain 54): is active in, IBA

Genes annotated directly: located in, IEA (68):
ACTA2, ACTL7A, AKAP3, AKAP4, ANXA1, BBS1, BBS4, BRWD1, CABS1, CABYR, CAMSAP3, CCDC181, CEP89, CFAP251, CFAP36, CFAP45, CFAP70, CIBAR1, DAAM1, DLD, DNAAF19, DNAH1, DNAH11, DNAH12, DNAH14,
DNAH2, DNAH3, DNAH6, DNAH7, DNAH8, DNAH9, DNAI4, DNAJB13, DRC4, DRC9, DYNC2LI1, EFCAB6, GLI2, HIF1A, HYDIN, IFT20, IFT27, IFT88, INTU, LOC608989, LRRC46, MAK, MKKS, MLF1, MORN5,
ODF1, ODF2, PKD2, ROPN1, ROPN1L, RSPH1, RSPH9, SAXO1, SCNN1A, SLC9C1, SORD, SPA17, SPAG6, STARD10, TSSK1, TSSK3, TSSK4, WDR19

Genes annotated directly: is active in, IBA | located in, IEA (9):
- MNS1 (meiosis specific nuclear structural 1)
- CEP20 (centrosomal protein 20)
- ARL13B (ADP ribosylation factor like GTPase 13B)
- CATSPERG (cation channel sperm associated auxiliary subunit gamma)
- IQUB (IQ motif and ubiquitin domain containing)
- IFT46 (intraflagellar transport 46)
- BBS2 (Bardet-Biedl syndrome 2)
- DRC7 (dynein regulatory complex subunit 7)
- CFAP161 (cilia and flagella associated protein 161)

Further genes annotated to more specific terms (143):
- A0A8I3MY17
- A0A8I3P6E3
- A0A8I3PRP0
- A0A8I3PT12
- A0A8I3RYS9
- ABHD2 (abhydrolase domain containing 2, acylglycerol lipase)
- AK7 (adenylate kinase 7)
- AK8 (adenylate kinase 8)
- ATP1B1 (ATPase Na+/K+ transporting subunit beta 1)
- ATP2B4 (ATPase plasma membrane Ca2+ transporting 4)
- BBOF1 (basal body orientation factor 1)
- C11orf42
- CATSPER1 (cation channel sperm associated 1)
- CATSPER2 (cation channel sperm associated 2)
- CATSPER3 (cation channel sperm associated 3)
- CATSPER4 (cation channel sperm associated 4)
- CATSPERE (catsper channel auxiliary subunit epsilon)
- CATSPERH (catsper channel auxiliary subunit eta)
- CATSPERT (catsper channel auxiliary subunit tau)
- CATSPERZ (catsper channel auxiliary subunit zeta)
- CCDC146 (coiled-coil domain containing 146)
- CCR6 (C-C motif chemokine receptor 6)
- CD52 (CD52 molecule)
- CETN1 (centrin 1)
- CFAP107 (cilia and flagella associated protein 107)
- CFAP20 (cilia and flagella associated protein 20)
- CFAP210 (cilia and flagella associated protein 210)
- CFAP221 (cilia and flagella associated protein 221)
- CFAP276 (cilia and flagella associated protein 276)
- CFAP43 (cilia and flagella associated protein 43)
- CFAP52 (cilia and flagella associated protein 52)
- CFAP61 (cilia and flagella associated protein 61)
- CFAP65 (cilia and flagella associated protein 65)
- CFAP69 (cilia and flagella associated protein 69)
- CFAP77 (cilia and flagella associated protein 77)
- CFAP90 (cilia and flagella associated protein 90)
- CFAP95 (cilia and flagella associated protein 95)
- CIMAP1A (ciliary microtubule associated protein 1A)
- CIMIP2A (ciliary microtubule inner protein 2A)
- CIMIP2C (ciliary microtubule inner protein 2C)
- CLPSL2 (colipase like 2)
- CLXN (calaxin)
- CROCC (ciliary rootlet coiled-coil, rootletin)
- CST11 (cystatin 11)
- DCDC2C (doublecortin domain containing 2C)
- DNAH17 (dynein axonemal heavy chain 17)
- DNAH5 (dynein axonemal heavy chain 5)
- DNAI1 (dynein axonemal intermediate chain 1)
- DNAI2 (dynein axonemal intermediate chain 2)
- DRC1 (dynein regulatory complex subunit 1)
- DRC3 (dynein regulatory complex subunit 3)
- DRC5 (dynein regulatory complex subunit 5)
- DRC8 (dynein regulatory complex subunit 8)
- DUSP21 (dual specificity phosphatase 21)
- DYNLT4 (dynein light chain Tctex-type 4)
- EFCAB9 (EF-hand calcium binding domain 9)
- EFHB (EF-hand domain family member B)
- EFHC2 (EF-hand domain containing 2)
- ENKUR (enkurin, TRPC channel interacting protein)
- FSCB (fibrous sheath CABYR binding protein)
- FSIP2 (fibrous sheath interacting protein 2)
- GABARAP (GABA type A receptor-associated protein)
- GK2 (glycerol kinase 2)
- HVCN1 (hydrogen voltage gated channel 1)
- IFT172 (intraflagellar transport 172)
- IFT81 (intraflagellar transport 81)
- IL4I1 (interleukin 4 induced 1)
- KATNIP (katanin interacting protein)
- KCNU1 (potassium calcium-activated channel subfamily U member 1)
- KIF9 (kinesin family member 9)
- LDHC (lactate dehydrogenase C)
- LOC100686569 (proteasome subunit alpha type-6-like)
- LOC119868914 (uncharacterized LOC119868914)
- LOC476445 (interferon-inducible GTPase 5-like)
- LOC480492 (lysozyme-like protein 6)
- LOC609833 (T-complex protein 11 X-linked protein 2)
- LRRC23 (leucine rich repeat containing 23)
- LYZL4 (lysozyme like 4)
- MROH2B (maestro heat like repeat family member 2B)
- NHERF1 (NHERF family PDZ scaffold protein 1)
- NME5 (NME/NM23 family member 5)
- NME7 (NME/NM23 family member 7)
- NME8 (NME/NM23 family member 8)
- ODAD1 (outer dynein arm docking complex subunit 1)
- ODAD3 (outer dynein arm docking complex subunit 3)
- ODAD4 (outer dynein arm docking complex subunit 4)
- PACRG (parkin coregulated)
- PFKM (phosphofructokinase, muscle)
- PGK2 (phosphoglycerate kinase 2)
- PIERCE2 (piercer of microtubule wall 2)
- PRKACA (protein kinase cAMP-activated catalytic subunit alpha)
- QRICH2 (glutamine rich 2)
- RAP1A (RAP1A, member of RAS oncogene family)
- RHO (rhodopsin)
- RIBC1 (RIB43A domain with coiled-coils 1)
- RIBC2 (RIB43A domain with coiled-coils 2)
- RPGR (retinitis pigmentosa GTPase regulator)
- SAXO2 (stabilizer of axonemal microtubules 2)
- SEPTIN12 (septin 12)
- SEPTIN7 (septin 7)
- SLC26A8 (solute carrier family 26 member 8)
- SLC9B2 (solute carrier family 9 member B2)
- SPACA3 (sperm acrosome associated 3)
- SPACA5 (sperm acrosome associated 5)
- SPACA9 (sperm acrosome associated 9)
- SPAG16 (sperm associated antigen 16)
- SPATA19 (spermatogenesis associated 19)
- SPATA3 (spermatogenesis associated 3)
- SPATA7 (spermatogenesis associated 7)
- SPEF2 (sperm flagellar 2)
- SPMIP10 (sperm microtubule inner protein 10)
- SPMIP11 (sperm microtubule inner protein 11)
- SPMIP6 (sperm microtubule inner protein 6)
- SPMIP8 (sperm microtubule inner protein 8)
- SPMIP9 (sperm microtubule inner protein 9)
- TACR1 (tachykinin receptor 1)
- TACR2 (tachykinin receptor 2)
- TACR3 (tachykinin receptor 3)
- TBC1D21 (TBC1 domain family member 21)
- TCP11 (t-complex 11)
- TEKT1 (tektin 1)
- TEKT3 (tektin 3)
- TEKT4 (tektin 4)
- TEKT5 (tektin 5)
- TEKTIP1 (tektin bundle interacting protein 1)
- TEKTL1 (tektin like 1)
- TMEM217 (transmembrane protein 217)
- TMEM232 (transmembrane protein 232)
- TOMM20 (translocase of outer mitochondrial membrane 20)
- TPPP2 (tubulin polymerization promoting protein family member 2)
- TSSK6 (testis specific serine kinase 6)
- TTC29 (tetratricopeptide repeat domain 29)
- TTLL3 (tubulin tyrosine ligase like 3)
- TTLL8 (tubulin tyrosine ligase like 8)
- TUBB1 (tubulin beta 1 class VI)
- TUBB3 (tubulin beta 3 class III)
- TUBB4A (tubulin beta 4A class IVa)
- TUBB4B (tubulin beta 4B class IVb)
- TXNDC2 (thioredoxin domain containing 2)
- UNC119B (unc-119 lipid binding chaperone B)
- VPS13A (vacuolar protein sorting 13 homolog A)
- WBP2NL (WBP2 N-terminal like)
- ZMYND12 (zinc finger MYND-type containing 12)

GO term: motile cilium
A cilium which may have a variable arrangement of axonemal microtubules and also contains molecular motors. It may beat with a whip-like pattern that promotes cell motility or transport of fluids and other cells across a cell surface, such as on epithelial cells that line the lumenal ducts of various tissues; or they may display a distinct twirling motion that directs fluid flow asymmetrically across the cellular surface to affect asymmetric body plan organization. Motile cilia can be found in single as well as multiple copies per cell.
Identifier: GO:0031514
Synonyms: motile cilia
Parent terms: is a cilium
Child terms with annotated genes: 9+0 motile cilium (3); 9+2 motile cilium (177)
